# GATA4 (GATA binding protein 4)

Organism: Homo sapiens
Source: ChEA3, Enrichr query co-occurrence library
Content: the 300 genes that most often appear with the factor in gene lists submitted for enrichment analysis

Co-occurring genes (297):
GATA6, PDGFRA, GATA3, DLEC1, RUNX1, FOXA2, KLF4, TBX3, TINAGL1, MEIS1, WT1, PITX2, LEF1, EGR1, SOX17, FGFR2, SOX9, MECOM, PTP4A3, BHLHE40, SOX2, FOS, FOXA1, PXDN, BMP2,
MYC, NR2F2, FN1, AURKB, GATA5, CDX2, HAND2, NCOA3, BMP7, FOXQ1, COL4A1, TBX5, MEIS2, JUN, PITX1, GATA2, ESR1, CDH2, EOMES, ETS1, KRT8, ATF3, COL4A2, WNT5A, IGF2,
FOXC1, CCND1, PRDM1, HNF1B, PAX6, HNF4A, HAND1, MEF2C, EPAS1, DDR2, LAMA1, MSX1, SERPINB8, HOOK1, LHX1, EGFR, ONECUT2, CDKN1A, FLT1, KDR, ESRRG, KLF5, COL1A1, PRDM16, MSX2,
NR5A1, PROX1, HOOK2, TFAP2A, NFIB, SFRP1, TBX2, FGFR3, FZD9, EFNA2, TBX20, ALDH1A2, DLK1, IGFBP5, PPARG, CEBPA, VCAN, NR5A2, FOXF1, CXCL12, NFIA, LPAR1, SGK1, BMP4, CXCR4,
DSP, ANK1, RORA, CELSR1, MYB, NRP1, CYP26A1, FGFR1, KRT18, VEGFA, LRIG1, PCDH7, SLC6A2, CASZ1, CXCL10, GDF15, TGFB2, TPM1, PBX1, MAF, HHAT, CACNA1A, NOTCH1, FST, LOXL2,
SMAD3, COL18A1, CYP1B1, CCND2, SPARC, CCN2, FOXC2, FOXO1, C1QTNF1, VIM, OSER1, COL2A1, PDHX, EBF1, COLEC11, MYCN, FZR1, FOXF2, RARB, CLU, TWIST1, NR4A2, GATD3, PLPPR3, BAMBI,
ZEB2, PCDHB16, HMGA2, CCN1, CADM1, DAB2, VSIG2, ID3, CKB, KIT, FLI1, ONECUT1, SERPINE2, ID1, MAFB, APOE, FOSL2, NFATC1, CEBPB, FOXO3, OTX2, FOXP1, MLF2, SOX6, IRF8,
GJA1, COL5A1, NAV2, ALX4, NFIX, ACTA1, GRB10, TCF7L2, PAX2, COL3A1, FRZB, TNC, ARID4A, EFNA1, IRX3, ISL1, HEY2, HOXB2, ZMIZ1, EBF2, ACTA2, PRNP, SMAD6, SMIM29, SEMA6D,
TXNIP, ZFPM2, FLRT3, NRG1, MYL7, IGFBP3, APOB, TFAP2C, GHR, EPHB3, GLI2, MRTFA, HLX, PAX5, H19, DKK1, NR4A1, GBX2, RYR2, NTN1, HIC1, TGFBI, ACKR3, PAX7, TCF21,
HOXC4, STAT3, CDK6, IGF1R, ZFHX3, NCAM1, RUNX2, KIF26B, PTPRD, CGNL1, KCNMA1, ANKRD1, DHRS3, PTPRN2, CHD6, CREB3L1, NFATC2, GATM, HSPB1, EN1, HOXD10, MITF, RHOU, SREBF1, PAX3,
ZBTB16, LGALS12, NR2F1, SMAD7, PXMP2, GFI1, SOCS3, EFNB2, BMPER, TIMP3, THRB, SOX7, PDPK1, GPX3, MME, TAL1, RBM47, LRP2, BCL11A, BCL11B, GADD45G, POU5F1, FANCA, PRKCSH, HEY1,
PPARGC1A, ADM, PKP2, NR3C1, EPHA4, SULF2, FOXD3, TBX4, LHX2, TNS1, HOPX, CXXC1, PDZRN3, GRHL2, BDNF, SNAI1, PODXL, RXRA, TENM4, HOXB5, GPC3, SOX11
